GO term: four-way junction DNA binding
Species: Bos taurus
Database: Gene Ontology annotations
Description: Binding to a DNA segment containing four-way junctions, also known as Holliday junctions, a structure where two DNA double strands are held together by reciprocal exchange of two of the four strands, one strand each from the two original helices.
Identifier: GO:0000400
Synonyms: Holliday junction binding
Parent terms: is a DNA secondary structure binding
Aspect: molecular function
Evidence codes: IBA biological aspect of ancestor; IEA electronic annotation; ISS sequence or structural similarity

Genes annotated directly (10):
- HMGB1 (high mobility group box 1): enables, ISS
- MSH2 (mutS homolog 2): contributes to, IEA
- XRCC2 (X-ray repair cross complementing 2): contributes to, IEA
- HMGB2 (high mobility group box 2): enables, ISS
- HMGB3 (high mobility group box 3): enables, ISS
- RAD51D (RAD51 paralog D): contributes to, IBA
- RAD51C (RAD51 paralog C): contributes to, IBA; IEA
- GEN1 (GEN1 Holliday junction 5' flap endonuclease): enables, IBA; IEA
- RAD51B (RAD51 paralog B): contributes to, IEA
- XRCC3 (X-ray repair cross complementing 3): contributes to, IBA

Genes annotated directly: enables, IEA (4):
- ABL1 (ABL proto-oncogene 1, non-receptor tyrosine kinase)
- YY1 (YY1 transcription factor)
- BLM (BLM RecQ like helicase)
- WRN (WRN RecQ like helicase)
